Transcription factor: PGR (progesterone receptor)
Species: Homo sapiens
Database: ChEA3 tissue library, breast
Content: genes co-expressed with the factor in samples of this tissue

Co-expressed genes (300):
PRLR, MPP7, PPP4R4, PTGER3, SERPINA6, MAP6D1, PCDHA3, PCDHB17P, PCDHA1, GAGE10, ACOT4, FMN1, MED13L, KCNK2, GAGE13, NPEPPS, PCDHB8, ERVV-2, LRRN3, OLFML3, VPS26B, NCAM2, PGCKA1, RTP1, PDZK1,
KCTD3, AMZ1, CT45A3, SOWAHA, OLFM1, AGR2, ACOT6, STC2, LURAP1L, FYTTD1, MCCC1, PAK2, TFRC, CDV3, RP11-680E19.2, C11orf97, ARFGEF1, RHOT1, TENM3, WWC3, ACOT1, DLG2, RAB18, GAGE12F, GAGE12G,
MFN1, TSPAN13, PLS1, NT5CP2, GPR107, GAGE2A, AC098592.6, GRPR, GAGE2E, MATN3, XG, VPS33A, SLC40A1, PCYT1A, REEP5, TP53I3, BNIP3P34, SPINK14, MLH1, SNX19, RP5-1132H15.3, ELL3, BNIP3P30, SLC39A9, CANT1,
KCNH1, OSBP, SEL1L, FKTN, PCDHGA7, RABEP1, CIMAP3, BNIPL, SATB1, LIN28A, ABCC6P1, AMFR, HIF1AN, DNALI1, SUDS3, GNB4, CDK5RAP2, ERI2, COPZ1, TMEM135, WDR26, TRPS1, HFE, TCTN3, CAP2,
TMBIM6, PARL, TMEM106C, TTC39A, FOXRED1, GFM1, SPINK5, SEC62, ABCC11, VPS8, MBTPS1, GLE1, ANXA6, SCYL2, NSF, NDUFB5, GHR, NUDT12, LMLN, GNS, TMEM268, NCBP2, RP11-241F15.10, FKBP4, VAV3,
ABCA3, MYRFL, CFAP141, FBXW2, THSD4, EEF1G, ACAP2, GOLGA1, ECT2, UNC119B, ACTL6A, NFRKB, GPR158, GS1-345D13.1, PCDHB13, DHTKD1, JPH1, ACOT2, RABGAP1, OPA1, ANKRD22, CLPSL2, SPA17, SLC9A2, TMEM270,
ARL6IP1, SORL1, PCDHB5, OR8G5, PCDHA5, VPS41, LRRIQ4, PRKAG1, KRT19, FXR1, LRRC46, GGT6, MICB, PDCD4, BKGD, MTARC2, CA12, XXBAC-BPG248L24.10, ZNF727, STX3, FAM8A1, IQCE, PIP4K2C, ZNF664, EIF2B5,
PCDHGA1, MPP2, ZNF552, PIGX, TGFB3, LTAP1, DLG1, SPTLC2, CUL5, EHHADH, SFXN2, LYPLA1, SDHC, HOXC10, C11orf52, DSTN, TMPRSS13, SPINK13, ZBTB44, TMEM45B, ARL1, MRPL49, AP2M1, GAGE1, RBBP7,
MEGF9, HSP90AA1, NEMP1, EDN1, LSG1, EI24, B4GAT1, SMCR8, IPO8, RAB5B, GPRC5C, RP11-288G3.4, SRPRA, TMED2, NCAPD3, PIH1D2, MON2, IARS2, ANXA9, RAB11FIP4, TAF9B, STT3A, ROR2, WARS2P1, DUSP3,
TDRD5, ARL3, DCTN4, TTC8, RP11-575N15.1, SEC24C, RP11-369J21.13, PSMD5, WBP1L, SUZ12, FOXA1, TMEM141, ALDH6A1, MAP3K1, RNF13, ANAPC7, NDUFS2, VIPAS39, LRIG1, TEKT1, RACGAP1, CFAP99, KIFBP, GXYLT1, KAZALD1,
NF1, OSGIN1, DDB1, ANGEL1, MRPL45, EPM2AIP1, MBTPS2, VEPH1, ATP5F1B, RP11-927P21.9, CT62, RP11-27I1.4, ERBB3, ANKHD1-EIF4EBP3, CFAP206, SUMF1, CAPSL, PIGW, CCDC110, SLC46A3, GBF1, DPAGT1, SC5D, EXD2, RAB14,
TTC17, MARCHF8, CS, ZBBX, TMED10, ATP13A3, HLTF, MFSD11, EXOC6, RP11-545A16.3, GREB1, DCAF6, GSE1, TMX2, ANO5, PADI3, USP30, RBM24, TKFC, COPB2, SIAH2, GPR160, PIGS, PKD1L1, MAGEF1
